T-helper 17 cell differentiation
Homo sapiens, Harmonizome dataset GO Biological Process Annotations 2023

The process in which a relatively unspecialized T cell acquires the specialized features of a T-helper 17 (Th17) cell. A Th17 cell is a CD4-positive, alpha-beta T cell with the phenotype RORgamma-t-positive that produces IL-17. (Gene Ontology, GO_0072539)

Link: http://amigo.geneontology.org/amigo/term/GO_0072539
Set type: biological process
Association: gene-biological process associations from curated gene annotations
Measurement: association by literature curation

Genes (9):
RORC, IL6, BATF, IRF4, SLAMF6, STAT3, JAK1, SOCS3, LY9
